# guanosine phosphorylase activity

Organism: Caenorhabditis elegans
Source: Gene Ontology annotations
Aspect: molecular function
Evidence codes: IEA electronic annotation

Catalysis of the reaction: guanosine + phosphate = alpha-D-ribose 1-phosphate + guanine.

Genes annotated directly (1):
- pnp-1 (Purine nucleoside phosphorylase): enables, IEA

Identifier: GO:0047975
Parent terms: is a purine-nucleoside phosphorylase activity
